GO term: nuclear mRNA surveillance
Species: Rattus norvegicus
Database: Gene Ontology annotations
Description: A process that identifies and degrades defective or aberrant mRNAs within the nucleus.
Identifier: GO:0071028
Synonyms: nuclear aberrant mRNA catabolic process; nuclear mRNA quality control
Parent terms: is a nuclear-transcribed mRNA catabolic process; is a nuclear RNA surveillance
Child terms with annotated genes: nuclear mRNA surveillance of spliceosomal pre-mRNA splicing (2); nuclear mRNA surveillance of mRNA 3'-end processing (2); nuclear mRNA surveillance of mRNP export (1)
Aspect: biological process
Evidence codes: IBA biological aspect of ancestor; IEA electronic annotation; ISO sequence orthology; ISS sequence or structural similarity

Genes annotated directly (5):
- Dxo (decapping exoribonuclease): involved in, ISS; ISO
- Exosc10 (exosome component 10): involved in, IEA; ISO
- Exosc4 (exosome component 4): involved in, IBA; IEA; ISO
- Exosc9 (exosome component 9): involved in, IBA; IEA; ISO
- Xrn1 (5'-3' exoribonuclease 1): involved in, IEA; ISO

Genes annotated directly: involved in, IBA (4):
Myef2, Exosc6, Exosc8, Hnrnpm

Further genes annotated to more specific terms (5):
- Zcchc7 (zinc finger CCHC-type containing 7)
- Magoh (mago homolog, exon junction complex subunit)
- Dis3 (DIS3 exosome endoribonuclease and 3'-5' exoribonuclease)
- Swt1 (SWT1 RNA endoribonuclease homolog)
- Magohb (mago homolog B, exon junction complex subunit)
